PSMA3-AS1 (Homo sapiens): relations recorded in curated interaction databases

PSMA3-AS1 interacts with YTHDC1 (BioGRID) [PMID 34048709].